Cdc6 (Cell division cycle 6)
Drosophila melanogaster, ChIP-Atlas target genes

Method: ChIP-seq peaks within 1 kb of the transcription start site, averaged over public experiments; at most 1,000 genes are listed

Genes ranked by mean peak score (1000):
r2d2, Herp, Polr2H, CG11247, His4:CG33909, His4:CG33905, His4:CG33903, His4:CG33901, His4:CG33889, His4:CG33887, His4:CG33885, His4:CG33883, His4:CG31611, His3:CG33866, His3:CG33863, His3:CG33860, His3:CG33857, His3:CG33854, His3:CG33851, His3:CG33848, His3:CG33845, His3:CG33842, His3:CG33839, His3:CG33836, His3:CG33833,
His3:CG33815, His3:CG33812, His3:CG33809, His3:CG33806, His3:CG33803, His3:CG31613, Hsp70Ba, His2B:CG33904, His2B:CG33898, His2B:CG33896, His2B:CG33894, His2B:CG33892, His2B:CG33890, CG1354, His3:CG33830, His3:CG33827, His3:CG33824, His3:CG33821, His3:CG33818, His2B:CG33868, rngo, Cdc50, CG31683, CG18858, His2A:CG33865,
His2A:CG33862, His2A:CG33850, His2A:CG33847, His2A:CG33844, His2A:CG33841, His2A:CG33838, His2A:CG33835, His2A:CG33832, betaCOP, CG31687, IP3K1, CG5510, Cdc23, RpL30, His2B:CG33910, His2B:CG33908, His2B:CG33906, His2B:CG33902, His2B:CG33900, His2B:CG33888, His2B:CG33886, His2B:CG33884, His2B:CG33882, His2B:CG33880, His2B:CG33878,
His2B:CG33876, His2B:CG33874, His2B:CG33872, His2B:CG33870, His2A:CG33808, Lac, CG42788, IntS6, Rtel1, Abl, Rab2, Mob4, Echs1, Svil, TppII, ND-MWFE, PhKgamma, aux, CG31516, Tpi, Pi3K68D, Sfmbt, CG5439, CG43925, CG5886,
CG14545, RpL37-1, RpL37A, VhaAC45, Gnptab, kuz, B4, rumi, Usp12-46, CG7029, Tpst, CG46311, Galphai, His2B:CG17949, Meltrin, RpS29, CG42340, CG3918, CG3548, ATPsynF, sra, Bin1, Ptpmeg2, mus301, Setx, CG10628,
Dus3, Fancm, His2A:CG33829, His2A:CG33826, His2A:CG33823, His2A:CG33820, His2A:CG33817, His2A:CG33814, His2A:CG31618, barc, Aef1, kek4, l(3)73Ah, CG32163, mi, RabX1, CG7920, PpV, GstS1, CG30195, CG2852, RpL24, CG16957, CG3626, alien,
Try29F, PolA1, CG18661, Pym, RpL7, Ripalpha, Tak1, Prosalpha7, CG9018, CG8405, CG1671, ACXD, CG3358, Hira, Gdh, spin, Spec2, RpL13A, Dph4, Sirt1, DnaJ-H, Lnk, cib, Vha55, Snx3,
PAN3, CG32486, Strip, Gtpx, cyst, MagR, CG12379, nsl1, c(3)G, Acyp2, LeuRS-m, Dhc64C, CG9467, CG8526, Smug, stx, ras, mthl14, E(bx), Sfp26Ad, Gpdh1, CG5916, Mic26-27, Rilpl, CG8578,
ArgRS, RpL11, eIF4G2, CG33111, NAT1, inc, CG14795, RpL23A, CkIIbeta, cos, Dhx15, Tim10, RpL41, Ppcdc, NaCP60E, CG42497, CG42496, OstDelta, CG14488, udd, Gbs-70E, Cul4, px, CG11362, dome,
Ubqn, RpS10b, CG5292, RpL22, AdipoR, mbc, Nup98-96, CG7737, CG14657, mRpL39, Prosbeta2, Set8, Crz, CG13917, CASK, Zdhhc8, BCL7-like, msk, Arp3, eIF3c, CG5273, CCHa1-R, mub, glec, Ets97D,
Msp300, PRL-1, EndoGI, sw, lmgB, lmgA, CG17834, CG2519, Sf3a1, Irc, KLHL18, GCC185, Snx27, CheA56a, CG30122, Sar1, Capr, ftz-f1, Usp1, Myo31DF, CG6094, FBXO11, CG10600, smo, CG17078,
Pde11, Coq7, CG6073, CG34130, CG15160, heph, CG2003, Sirt2, CG4360, stau, Spn55B, CG11444, CG1637, oxt, CG13807, Lap1, Agps, ave, Rpn6, RpL14, Nelf-E, Trc8, Epg5, Tsp42Ea, Dci,
CG30159, CG31457, CG12096, Bap60, Mpcp2, CG43246, Mgat1, CG43308, Eip63E, CG5114, CG1965, CG1105, SCCRO4, Pex23, CG3156, CG18273, Trpm, cnn, Golgin97, TAF1C-like, MESK2, chk, CG45092, Sap-r, CG34376,
CG34288, cic, Top2, CG10026, Myd88, Vps16A, TrpRS, RpL7-like, JhI-21, CG34164, trr, sax, mRpL16, Nop17l, Esyt2, Cftr, CG31637, CG17746, IKKepsilon, CG31678, Oatp30B, XRCC1, CG3309, CG31122, CG10864,
SCAP, CG32939, CG18542, Wdr92, Prestin, pen-2, Ote, CG9902, RhoGAP93B, MTPAP, pds5, Mppe, CG11398, Sirup, RpL36, Mybbp1A, CG7227, ro, T48, CG1582, CG15208, CG6420, CG14244, eca, CG9444,
Nrg, MED7, Cap-H2, CG9175, CG6999, CCT2, fz4, Wdr62, p24-2, Unc-115b, htk, Taf7, SLIRP2, Mkk4, EMC1, CG11788, CG10444, XNP, CG5116, CG42488, Hacl, COX7A, Arl2, how, P5cr-2,
CG5823, Dph1, CSN7, Rpp20, COX6B, CG33932, CG18809, l(2)gd1, Reps, brm, Arl1, CG11883, Caf1-105, CG11777, Vha68-2, lectin-22C, Su(dx), TER94, Git, Elp2, vimar, RpS30, CG4612, CG30156, CG17002,
Brca2, Snp, Hsp60A, CG13501, CG31176, dUTPase, RpL17, Art8, csw, Tango6, TRAM, Nak, Spt7, FAM21, CG15814, CG11180, beta-Man, Lk6, hpo, CG15120, esc, tant, Jon65Ai, CG3164, Lpin,
sgll, CG2993, PolA2, CG31064, CG11964, gro, ckn, aPKC, CycT, BTBD9, Atg8a, U4-U6-60K, CG7564, eEF2, snRNP-U1-C, gukh, Mms19, Kat60, bin3, Ttc7, Aldh-III, neur, hyx, conv, Sps1,
MCU, Mcad, Ank2, Adk3, gammaCOP, xmas, baz, omd, flfl, oaf, Slh, EDTP, Hsp70Ab, Hsp70Aa, ema, Atx2, Tlk, Rala, sgl, Xrcc2, Uba5, Pgant7, Sesn, CG46429, drpr,
osp, Nct, CG7006, smash, sdt, hop, Tim8, bocks, CG8312, jumu, puml, caps, TTLL12, eIF1A, Vps39, N, Pglym78, CG11882, Pat1, Naa30A, Drp1, CG11409, jar, Upf1, Rme-8,
Plc21C, CG17065, His4:CG33899, His4:CG33897, His4:CG33895, His4:CG33893, His4:CG33891, Mtpalpha, brun, G9a, Fhos, CG3038, CG2614, su(sable), Rab10, Dredd, CG2924, CG17068, Ssl1, Chro, alph, CG9896, CG31041, ush, mad2,
rut, raskol, Usp5, CG8173, BtbVII, Ppcs, CG11034, spirit, slim, Ttd14, CG12065, Nplp4, CG4238, CG13970, Ino80, Aptx, CG3457, CG17777, shtd, LRP1, CG6299, CG6294, CG4174, CG14757, CG13380,
THADA, Hers, Atf-2, l(3)psg2, hyd, Tfb1, RpL18A, MESR4, Arc2, msl-3, Unc-76, Sec24CD, CG16903, BBS1, CG12702, mor, Hel89B, Usp32, Tpr2, Rab8, Prx2, CG7785, Srp14, EloB, CG13096,
Ilk, Unc50, CG8043, ACOX1, Trmt112, CG11755, hdm, dup, Ykt6, SRPK, Gyf, GluProRS, CG4293, CG2004, CG1785, Appl, AP-1sigma, Gga, wun2, wun, AGBE, ebi, bbg, RpS28a, RpL6,
Mgat2, Cyt-c-p, Axn, AP-2alpha, LpR2, Cbl, kibra, Pop1, Mlc-c, CG8366, CG31974, CG11454, Idh, Ent1, CG1532, grsm, Spc25, Sirt4, CG4119, Sec61gamma, CG12237, mRpL37, Rbp1, alphaTub84B, Tailor,
CkIalpha, spg, Apc, smid, SMSr, Ire1, Mrm2, Rab26, Pc, ssh, mxc, Nmnat, Mdh2, Larp7, CG7168, boca, a6, Vps13, Rpe, pad, SF2, pr, neb, blot, Vps33B,
Scm, Fur1, Dh44, snama, MED25, Hs6st, Taf1, Map205, CG6966, ctp, Pp2C1, SERCA, Inx2, mys, fs(1)h, dock, Stt3B, CG3862, CG11839, RabGGTb, Sbat, Prx6a, mod(mdg4), fz, CG8155,
Best1, Arf6, shv, garz, crq, CG8841, botv, CG15117, Cpsf6, CG17646, slmb, Pex10, PIG-C, CG5793, Dpm2, CG12099, CG12016, CG10565, Polr2J, Cpsf160, CG15141, Asx, slpr, lva, hppy,
SMC1, Hsp68, Caf1-180, CG4502, pes, mRpS26, CG13698, wkd, bbc, Sulf1, RpL13, Dref, ball, His2Av, Past1, mthl2, TM9SF3, Dpit47, Adf1, MFS16, CG8010, CG34203, egl, c12.2, c12.1,
IKKbeta, CG5013, CG13560, pod1, pll, TfIIA-L, C3G, for, RpL23, CG13531, AnxB10, cactin, Pp4-19C, Plap, NFAT, Cul5, CG31922, CG2691, Bicra, LysRS, Hecw, zpg, Rexo5, CG8950, Mov10,
iPLA2-VIA, dlp, Sfxn1-3, RecQ5, Ciz1, trbd, dmt, Ziz, Obp28a, LTV1, rtv, Dlic, Cont, yrt, Ubc6, Nup93-1, Clic, Trx2, trc, CG32221, Ttc19, Rbfox1, Acn, ast, S,
CG6325, bai, Ythdf, Cap-D2, Bub3, EMC3, Dpy-30L1, Fbxo42, CG32814, CG3045, CG3021, CG11638, CstF64, CG6791, CG32812, CG31224, CG15118, CG15111, Brr2, ash1, Taf6, Rcc1, CG9630, CG10516, tara,
Zip99C, CG34133, Rnp4F, Mcm3, Chchd3, Gadd45, CG8064, CG14312, nuf, nan, Pits, CG10418, Jupiter, CG14710, RpL32, NiPp1, Kap3, CG7943, CG6805, CG34348, tko, Fkbp12, CG2224, CDase, AANATL4,
z, boi, dom, SCaMC, CG30394, Paip2, Flo2, CG32590, Grx5, tws, p47, l(2)k09848, CG7849, CG12163, Spn42Da, Sec8, RpS20, RNASEK, CtsB, CG6621, CG17271, amrt, Orc5, Arpc1, wake,
loco, fy, emb, CG8613, zf30C, unc-5, PlexB, CG44001, CG44000, CG33995, CG31650, mago, ZnT49B, Tmtc3, CG8778, Bub1, Nin, sta, Mks1, CG2765, mdu, Su(z)2, AGO2, Not1, Nt5c,
Chc, CG9215, CG8097, His4:CG33875, His4:CG33873, His4:CG33871, His4:CG33869, His2A:CG33859, His2A:CG33856, His2A:CG33853, mRpL11, Uba1, HtrA2, mRpL42, PIG-N, Gp150, Tfb5, SelT, Rtnl1, CG31917, Ae2, RpL24-like, CG5276, CG11857, tej,
UQCR-Q, CG34250, Syx7, Alp1, CG3609, CG15390, Atxn7, l(3)87Df, cert, CG46281, CG46280, tay, HDAC6, CG9114, chn, mth, alc, Ptpmeg, CG8788, CG44286, CG32365, SPoCk, Rpn9, RpS21, RhoU,
Naxe, Hmgcr, CG3104, CG2991, Sf3b1, Nle, Hr96, EMC6, par-6, CG8188, Rabex-5, ec, Hr39, CG7650, CG31626, Ythdc1, TyrRS, CG33158, CG12010, Hsp110, sofe, CG2186, CG12118, Vinc, Slik,
Rpn8, CG14052, cmet, cana, Npc2a, Got2, Cerk, CG34277, CG31542, numb, RpS28-like, Nipsnap, CG2059, CG1677, rb, CHOp24, mRpS17, eIF4G1, Nop60B, Tsp42Ef, RpL19, Lsd-2, CG3776, Trp1
